regulation of non-canonical Wnt signaling pathway
Homo sapiens, Harmonizome dataset GO Biological Process Annotations 2023

Any process that modulates the frequency, rate or extent of non-canonical Wnt signaling pathway. (Gene Ontology, GO_2000050)

Link: http://amigo.geneontology.org/amigo/term/GO_2000050
Set type: biological process
Association: gene-biological process associations from curated gene annotations
Measurement: association by literature curation

Genes (15):
CSNK1D CSNK1E DAAM2 DACT1 GPC3 LBX2 NPHP3 RNF213 RSPO3 SFRP1 SFRP4 SPEF1 TIAM1 WNT5B ZNRF3
